Organism: Homo sapiens
Source: miEAA, miRWalk GO mature

microRNAs (10):
hsa-miR-16-5p hsa-miR-423-3p hsa-miR-218-5p hsa-miR-18a-3p hsa-miR-24-3p hsa-miR-122-5p hsa-let-7d-5p hsa-miR-7-5p hsa-miR-484 hsa-miR-374b-5p

microRNA set: GO0006828 manganese ion transport
